Organism: Mus musculus
Source: Gene Ontology annotations
Aspect: cellular component
Evidence codes: ISO sequence orthology

Genes annotated directly (1):
- Ighm: part of, ISO

GO term: hexameric IgM immunoglobulin complex
A circulating form of IgM consisting of a hexamer of IgM core units with a single J chain polypeptide.
Identifier: GO:0071757
Synonyms: hexameric IgM antibody
Parent terms: is a IgM immunoglobulin complex, circulating
